# STX4

Organism: Homo sapiens
Source: Enrichr library BioPlex 2017
Set type: proteins that physically interact with the named protein or belong to its complex
Resource: http://bioplex.hms.harvard.edu/

Genes (20):
DPAGT1, RNF11, STXBP6, PLPPR1, CDC50B, SCGN, AAGAB, ASPH, SLC7A1, GPR141, STXBP3, STX7, GPRC5B, STX6, VAMP4, COG5, STX12, TACR1, IPPK, SLC39A8
